AIL7 binding targets
Arabidopsis thaliana, Plant Cistrome DAP-seq (O'Malley et al. 2016)

Family: AP2EREBP
Product: AINTEGUMENTA-like 7
GEO sample: GSM1925014
Assay: DAP-seq on native, methylated leaf genomic DNA
Peaks: 745
Target rule: peak summit from 1,000 bp upstream to 200 bp downstream of the gene start

Genes with a peak near their start (199):
AT3G61080, AT3G30456, AT3G29036, MIR396a, GLE1, AT2G19930, AT4G14905, AT1G02590, AT3G06950, AT4G39750, AT1G27050, AT1G07750, AT5G34882, CHR17, AT4G06536, AT1G50180, AT3G54000, AT2G29820, AT5G19480, AT5G01080, AT3G42060, AT5G01870, AT4G13150, AT1G73130, AT4G20700,
MEE57, AT5G35631, GSTT2, AT5G35940, AT5G49435, PRP4, TOM1, AT4G21660, DOF2.4, AT3G44180, PEX11E, PAO3, AT1G33290, TUB3, MAM1, AT4G17720, AT5G26270, AT2G10340, AT5G14495, AO, FUT10, AT2G38710, AT1G67670, SDH2-2, STP7,
AT1G65080, AT3G10200, AT5G35640, ALDH10A8, AT4G02910, AT3G41762, AT3G41979, AT1G21350, AT5G33806, AT3G26742, AT1G73120, MAPKKK5, PEX10, AT5G66675, AT3G43280, MAP65-5, AT2G05914, AT1G35461, AT2G36485, AT2G41360, AT2G03460, AT4G08593, AT5G03430, LOX1, AT3G30235,
AT5G03020, CYP86C3, AT2G08986, AT3G49668, SR45a, AT3G43833, AT2G47780, AT4G36150, AT1G43624, AT3G59052, ACO3, MCT2, NAC060, AT2G24830, AT1G02600, AT1G36950, AT3G13690, SDRB, AT5G04310, AT3G26040, AT1G06100, AT3G59020, AT3G45275, AT3G30230, AT1G54280,
PUP16, AT1G07728, AT4G10613, AT5G45030, AT4G19870, AT2G14692, RPA1A, AT2G24834, AT4G19240, AT1G21960, AT4G07666, AT2G28770, SLK3, AT4G10320, AT4G20690, AT3G51090, AT4G03830, UXS6, AT3G22430, AT3G32160, AT5G40645, ANX1, AT4G39320, LSM1A, AT1G07440,
AT5G25430, AT2G10931, AT3G06665, AT4G35263, AT1G48090, AT5G28720, AT5G46310, PEX11D, AT1G07760, AT5G27889, AT4G02055, AT3G61826, UCN, AT1G23300, AT5G18630, AT2G15730, AT3G10195, AT2G45860, AT4G39753, AT3G42660, AT3G23470, AT2G01023, ROPGEF13, BPC7, ARF18,
PGN, AT3G43574, AT2G13690, AT5G28190, AT1G55760, AT2G47680, GSTU19, LACS7, AT1G42960, AT4G08868, AT1G01230, PKT3, AT2G25590, AT3G41768, AT5G45095, AT2G12875, AT4G29450, AT3G30705, AT1G68430, AT1G35617, AT1G50740, AT3G29830, AT2G26355, RPA70C, AT3G62120,
AT3G52620, AT2G31920, AT2G19940, AT5G65120, CORI3, AT5G28180, AT1G33910, AT4G16470, AT2G47690, AT5G10340, AT2G45870, AT3G44850, AT2G44830, CPL1, AT5G17070, AT1G52320, FUT5, AT3G61827, AT1G75340, AT2G45730, AT4G16475, AT2G34010, AT1G72960, AT1G75400
